Organism: Homo sapiens
Source: Enrichr library GO Biological Process 2026
Set type: genes annotated to a Gene Ontology biological process
Resource: http://www.geneontology.org/

Genes (11):
- ABHD2 (abhydrolase domain containing 2, acylglycerol lipase)
- CALCOCO1 (calcium binding and coiled-coil domain 1)
- ESR1 (estrogen receptor 1)
- GPER1 (G protein-coupled estrogen receptor 1)
- MED1 (mediator complex subunit 1)
- NR3C1 (nuclear receptor subfamily 3 group C member 1)
- NR3C2 (nuclear receptor subfamily 3 group C member 2)
- OR51E2 (olfactory receptor family 51 subfamily E member 2)
- PGR (progesterone receptor)
- PLPP1 (phospholipid phosphatase 1)
- ZDHHC7 (zDHHC palmitoyltransferase 7)

Gene list: Steroid Hormone Receptor Signaling Pathway (GO:0043401)
